# nuclear lumen

Organism: Caenorhabditis elegans
Source: Gene Ontology annotations
Aspect: cellular component
Further genes annotated only to more specific terms: 581
Evidence codes: IEA electronic annotation

The volume enclosed by the nuclear inner membrane.

Genes annotated directly: located in, IEA (4):
- exos-4.1 (Putative exosome complex component RRP41)
- nobh-1 (RNA-binding protein NOB1)
- pus-1 (Pseudouridylate synthase 1 homolog;tRNA pseudouridine synthase)
- R04F11.3 (DNA polymerase delta subunit 3)

Identifier: GO:0031981
Parent terms: is a intracellular organelle lumen; part of nucleus
Child terms with annotated genes: nuclear exosome (RNase complex) (11); nuclear chromosome (96); nucleoplasm (313); nucleolus (214); nuclear matrix (3); nuclear periphery (20)
